Organism: Danio rerio
Source: Alliance of Genome Resources disease annotations
Evidence codes: IEA electronic annotation

Associated genes (1):
- taf1 (TAF1 RNA polymerase II, TATA box binding protein (TBP)-associated factor): implicated via orthology, IEA based on TAF1 (Hsa)

Disease: X-linked dystonia-parkinsonism
A focal dystonia that is characterized by parkinsonism that is frequently accompanied by focal dystonia and progresses to generalized dystonia that has material basis in X-linked recessive inheritance of SVA retrotransposon insertion in the intron of the TATA-box binding protein associated factor 1 gene (TAF1) on chromosome Xq13.1.
Identifier: DOID:0090057
Synonyms: DYT3; Lubag; Lubag Syndrome; Torsion Dystonia-Parkinsonism, Filipino Type; XDP; X-Linked Dystonia-Parkinsonism Syndrome
Parent terms: is a focal dystonia; is a X-linked recessive disease
